MSpaapaa
Caenorhabditis elegans, Alliance of Genome Resources curated wild-type expression

embryonic cell

Identifier: WBbt:0006032
Parent terms: is a embryonic cell

Genes expressed here (2):
- egl-18 (Putative transcription factor egl-18): (Nematoda Life Stage, in situ reporter) PMID:11532911
- elt-6 (Transcription factor elt-6): (Nematoda Life Stage, in situ reporter) PMID:11532911
